ANKZF1 (ankyrin repeat and zinc finger peptidyl tRNA hydrolase 1)
Homo sapiens, ChEA3 tissue library, upper GI

Content: genes co-expressed with the factor in samples of this tissue

Co-expressed genes (300):
AC098614.1 ATP5PDP4 CLK2 RP11-365D9.1 RP11-44F21.4 SINHCAFP2 PCMTD1P2 WFDC2 ACTR3C GPR88 RP3-405J10.5 RPS10P28 RPL35P1 RP11-123M21.2 LYN SH3RF2 RP11-680H20.1 GSTA9P CDC20P1 SLC6A8 ZNF534 ALOX5 ZSWIM3 RP11-392P7.1 ZNF141
ZNF485 XXBAC-B476C20.10 NAP1L4P1 PIKFYVE RP11-377D9.1 FUT3 SNRPCP9 TREX2 PAOX PRR5L FSTL4 RAX2 SUMO4 RPEL1 AC009133.22 RPL7AP71 SCGB1A1 RP11-543B16.1 HARS2 TM9SF3 SIDT1 RNASET2 NKAPD1 AC009961.2 RPL21P7
CHN2 RP11-102M11.1 SEC63 RPL23AP43 RP11-550C4.4 ALCAM GTF2IRD1P1 RBM25 NAGA SYNGR2 C8orf58 SYNGAP1 CRACR2B RP11-529K1.3 BRINP1 TMCO6 LMF1 KCTD9P4 FBXL13 CLEC4A ZNF782 CTD-2349B8.1 PISD RAB11FIP1 SNX32
RPL32P3 ZNF613 MAPDA ABRACL MEP1B AC004556.1 CTD-2522E6.4 AC079781.8 TRIP11 TFF3 CBX3P5 RP11-8L18.3 DAP3P2 RRBP1 SLC45A1 HSD17B1P1 SDHDP1 RPL18AP14 RP11-113C12.8 RP11-477E3.2 AC008155.2 RPL29P28 TBCAP1 RP4-641G12.3 AP000295.9
RP11-546M4.1 ZNF324 ZSWIM4 RP11-163G10.2 ZFYVE1 PIGZ TGDS PCDHB2 RPS7P4 MXD4 NBEA TBX1 AKAP1 PEX3 TNRC6A MTARC2 NASP RPS20P32 MED28P3 RP11-544A12.5 TNFSF11 NPM1P22 RPS18P6 TTC27 RP11-365F18.3
AC073135.8 CICP6 GAPVD1 INTS7 PLEKHG7 RPS18P12 LATS1 CHRD ENOPH1 CTDP1 PYROXD2 SPAG4 ZBTB5 KLF11 RP11-428P16.3 RP3-415N12.1 RP11-216N21.1 SLC13A3 RP11-1166P10.6 PCF11 STRN4 APOC4-APOC2 ACER1 USP48 CEACAM6
C8orf34 MAU2 HSPD1P2 TBX18 PTGES3 RP11-252I14.1 RPL7P41 MS4A4E HOXC6 GGPS1 PDE1B TPST2 NHERF1 INTS2 C4orf36 CHKB-CPT1B KCNS3 MPP7 LMX1B ST13P18 BMS1P10 RP11-678L1.1 RP11-9D8.1 RP11-732A19.1 ERLIN2
CAMK1D PRR13P5 SPDYE19P PRKCD TBX6 PRR19 HSP90B2P ZNF775 MRAP RNF43 SEPTIN7P8 GTF3AP5 NIBAN3 TMEM115 CARNMT1 NUCLEOLINP1 ZNF235 WNT9B TM9SF2 SYMPK GPR180 LURAP1 FAM174A AOX2P ETV6
WWC2 FBXO40 BDP1 ZNF135 MYO16 CDH23 GRIPAP1 ELF5 C13orf42 ZHX1-C8orf76 MORN5 RP11-372E1.1 DHX29 TARS2 PSMC3IP HIBCH GREB1L BAIAP2L1 FHIP2A AP000769.1 CDC20B MMP23A BRAP AC091493.1 SEMA3B
BRD7P2 SCARF1 RP11-345J4.5 ZC3HC1 TNK2 MOSPD3 SARAF ATP6AP1 HIP1R AC022182.2 AQP4 ZNF772 MTMR3 NADK KRTAP3-1 DDB1 AMPD2 SHC1 UNC13A RP11-638I8.1 CD58 AC245100.1 ZNF248 ARVCF TERB2
OMA1 PHF14 DSP TM9SF4 C4orf46 DCAF17 ABCB8 STK35 RCL1 AP005901.1 ISG20 ATP5F1BP1 RP11-324H7.1 RIMKLA SLC46A1 UFM1 HLA-DQB2 PYM1 SOCS4 NKRF DHRS12 LNX2 FAM86B2 TMED10 RAB29
PPP1CC ST8SIA5 MTMR12 ZNF502 TCTA AC092881.1 RPL37P2 RPL29P12 CELSR1 WDR83 GMDS HDAC6 HNRNPCP3 HSP90AB4P SYTL4 SUPT20H RP11-341N2.5 CEP70 RP11-576C12.1 TNK1 PLA2G10 SLC16A14 DUXAP7 KLF5 MID2
